Organism: Sus scrofa
Source: Gene Ontology annotations
Aspect: biological process
Evidence codes: IEA electronic annotation; ISS sequence or structural similarity

Genes annotated directly (5):
- WRN (WRN RecQ like helicase): involved in, IEA
- HMGB2 (high mobility group box 2): involved in, ISS
- HMGB1 (high mobility group box 1): involved in, ISS
- BLM (BLM RecQ like helicase): involved in, IEA
- MTERF1 (mitochondrial transcription termination factor 1): involved in, IEA

GO term: DNA geometric change
The process in which a transformation is induced in the geometry of a DNA double helix, resulting in a change in twist, writhe, or both, but with no change in linking number. Includes the unwinding of double-stranded DNA by helicases.
Identifier: GO:0032392
Parent terms: is a DNA conformation change
